# liminal alar domain of m1

Organism: Mus musculus (genes given as human orthologs)
Source: Harmonizome dataset Allen Brain Atlas Adult Mouse Brain Tissue Gene Expression Profiles
Set type: tissue
Association: gene-tissue associations by differential expression of gene across tissues
Measurement: gene expression by in situ hybridization

High expression (135):
SPIN4, LRRC43, MPL, SCGB3A2, HYCC2, CXCL2, CD36, RAB34, CDC14B, ZBTB11, DMBX1, TAAR5, UCN, ADAMTS3, PI15, PRSS21, SLX4IP, EXD1, DNAH8, ADAM2, FAM3C, APOC4, FAM89A, ZNF580, NRG3,
KCNK9, MROH6, COL4A2, OR1J1, GREM2, CLDN7, UBL4B, TTPA, BCAS1, PCNP, PHAF1, DDX4, MBOAT1, MICOS10, MSC, CD83, DOP1A, TM4SF1, ESPNL, TRPM1, LRR1, LRRC47, CDC7, LIPH, HLTF,
VAV1, TEX36, ZNF726, ANG, AP1M2, ICMT, CLSTN3, CHAF1B, BMP4, AIRIM, PPM1A, MED1, PCCA, DNAAF2, NPAS1, C15orf40, SNTB2, TMEM154, CTH, NEUROG1, PHLPP2, FCRL1, NRROS, RASSF1, SPPL2C,
SNX3, INVS, RHOJ, PPIE, WWP2, RENBP, QRFPR, CFAP141, WRN, CUBN, MAPT, ATP2B3, NT5C2, ZNF267, ASCC3, ASL, MMP27, ANGPTL3, VMO1, TPGS2, CETN1, UGDH, ABCB10, NFKBIL1, CHAT,
POFUT1, UGT2A2, NID1, CCL28, GRPEL2, TCERG1, GBP6, AQP8, CFAP20DC, RTL8B, GPR183, MYBPH, DNAI2, TRMT13, PIGL, ST3GAL6, ASB1, GPR20, CSTF2, LRRC24, LMLN, CFI, TAS2R46, NSUN3, LTN1,
LRRC61, NEURL2, MASTL, IL33R, ARRB2, POLR2M, CDHR4, SHOC1, SFMBT1, INKA1

Low expression (169):
ALKBH1, ACER1, PCDH8, LIPN, STRC, PGGT1B, CEP57L1, NR2C2AP, CCDC122, ACOT9, MATN2, KCTD21, DYDC1, BLVRB, ORC5, DAZ2, NMT2, PRRX1, MMRN1, PRKAB1, CHMP2B, FAM162B, PHF21B, NOTUM, TAS2R41,
NDP, LRRC30, WNT3, POLR2G, ZNF518A, LMX1A, NEUROG2, GRIK4, OR1S1, HIVEP3, MSH4, ACTBL2, DDX3Y, SULT1C2, C1orf74, STAT4, HBP1, FSCN3, INHBE, KLHL15, QRFP, GCNT1, NEURL1B, RGS12, PCDHA2,
POLR3E, METTL21C, CEP152, STK3, ZNF362, SYCP2, FOXF1, NRXN1, THNSL2, RMDN2, ACBD7, OR2C1, CEP295, H3C8, OR1B1, UGT2B10, PSMD8, S100A13, RBMX2, IGFBP1, CCDC38, NUF2, PPFIA2, DDAH2, MAGEB1,
CFAP251, MALSU1, CALHM4, AADACL4, URB1, ARHGAP10, FOXK1, FBXO48, SLC3A2, GALNT7, NT5DC2, MMP23B, ZNF800, CSNK1G3, IL6, SH3BGRL, ACMSD, KRT71, FABP6, FEZF1, TMTC1, CCDC42, KRT28, CHML, CACFD1,
SIM1, ATAD5, PCIF1, RNF182, SNX31, SGO1, ZDHHC24, CIMIP4, LOC100129924, C4orf51, DZIP1L, POLI, C2orf68, GLG1, IFI44L, CELA2A, ZBTB35, TRPV2, CD22, CALR3, CCDC175, UMOD, CPLX3, CDKN2AIP, TSSK4,
ACADM, PCDHGA7, KCTD20, RABGAP1L, KIF11, CABLES1, ZNF672, APOL6, TMEM107, CSTF2T, ALPK2, CEBPE, CLCA4, BAIAP2L2, HDAC9, ZNF14, AQP1, IL1A, CLEC4A, ADAMTS8, COMMD2, UBA7, ASB12, ADAMDEC1, THEMIS,
H2AZ2, TIAM2, TMEM247, MIER2, CLCC1, CTBS, KCNMB4, SERPINB2, SARDH, ZCCHC3, LY6G5B, MNX1, DLGAP3, HOXB8, NRAS, MID1, METTL4, CMPK1, CD28
